Subcutaneous calcification
Homo sapiens, Human Phenotype Ontology gene annotations

Deposition of calcium salts in subcutaneous tissue (i.e., the the lowermost layer of the integument).

Identifier: HP:0007618
Synonyms: Skin calcification
Parent terms: is a Ectopic calcification; is a Generalized abnormality of skin

Genes with this phenotype in their diseases (4):
- FGF23 (fibroblast growth factor 23): tumoral calcinosis, hyperphosphatemic, familial, 2 (OMIM:617993, 1/1)
- LMNA (lamin A/C): Atypical Werner syndrome (ORPHA:79474, very frequent)
- PSMC3 (proteasome 26S subunit, ATPase 3): deafness, cataract, impaired intellectual development, and polyneuropathy (OMIM:619354, 3/3)
- WRN (WRN RecQ like helicase): Werner syndrome (OMIM:277700); Werner syndrome (ORPHA:902, frequent)
